Organism: Homo sapiens
Source: Probes & Drugs

Targets (11):
- HDAC9 (histone deacetylase 9): biochemical pActivity 6.96
- HDAC10 (histone deacetylase 10): biochemical pActivity 6.96
- HDAC3 (histone deacetylase 3): biochemical pActivity 6.96
- HDAC11 (histone deacetylase 11): biochemical pActivity 6.96
- HDAC8 (histone deacetylase 8): biochemical pActivity 6.96
- HDAC7 (histone deacetylase 7): biochemical pActivity 6.96
- HDAC5 (histone deacetylase 5): biochemical pActivity 6.96
- HDAC4 (histone deacetylase 4): biochemical pActivity 6.96
- HDAC1 (histone deacetylase 1): biochemical pActivity 6.96
- HDAC2 (histone deacetylase 2): biochemical pActivity 6.96
- HDAC6 (histone deacetylase 6): biochemical pActivity 6.96

Compound: PD183137
